GO term: cytochrome-b5 reductase activity, acting on NADH
Species: Aspergillus nidulans FGSC A4
Database: Gene Ontology annotations
Description: Catalysis of the reaction: 2 Fe(III)-[cytochrome b5] + NADH = 2 Fe(II)-[cytochrome b5] + NAD+ + H+.
Identifier: GO:0090524
Parent terms: is a cytochrome-b5 reductase activity, acting on NAD(P)H
Aspect: molecular function
Evidence codes: IEA electronic annotation; ISS sequence or structural similarity

Genes annotated directly (4):
- ANIA_06386 (cytochrome b5 reductase family protein): enables, IEA
- cbr1: enables, IEA; ISS
- mcr1: enables, IEA
- ANIA_08920 (uncharacterized protein): enables, IEA
